Gene list: PMC7940541 F7
Species: Homo sapiens
Database: Enrichr library PFOCR Pathways 2023
Study: PMC7940541
Set type: genes read from a pathway figure of a published paper
Resource: https://pfocr.wikipathways.org/

Genes (19):
- KLK1B21
- SMYD3 (SET and MYND domain containing 3)
- KLK3 (kallikrein related peptidase 3)
- KLK1B5
- USP14 (ubiquitin specific peptidase 14)
- KLK1B22
- KLK1B8
- KLK1B3
- KLK1B4
- KLK1B1
- KLK1B27
- KLK1B11
- KLK1B16
- KLK1B24
- AR (androgen receptor)
- KLK1 (kallikrein 1)
- KLK1B26
- KLK1B9
- TMPRSS2 (transmembrane serine protease 2)
